Porcine parvovirus NADL-2: curated Gene Ontology annotations
Source: UniProt-GOA
Evidence codes: ISS sequence or structural similarity

ATP hydrolysis activity (molecular function, GO:0016887)
- NS1 (Initiator protein NS1): enables, ISS

host cell nucleus (cellular component, GO:0042025)
- NS1: located in, ISS
